# NF2

Organism: Homo sapiens
Source: miEAA, miRTarBase mature

microRNAs (99):
hsa-miR-219b-3p, hsa-miR-4722-5p, hsa-miR-4434, hsa-miR-5787, hsa-miR-661, hsa-miR-10a-5p, hsa-miR-3666, hsa-miR-542-3p, hsa-miR-4783-3p, hsa-miR-125b-5p, hsa-miR-5681a, hsa-miR-1253, hsa-miR-4312, hsa-miR-329-3p, hsa-miR-612, hsa-miR-185-3p, hsa-miR-362-3p, hsa-miR-6085, hsa-miR-92b-3p, hsa-miR-367-3p, hsa-miR-130a-3p, hsa-miR-302f, hsa-miR-1285-3p, hsa-miR-4768-3p, hsa-miR-4449,
hsa-miR-940, hsa-miR-4486, hsa-miR-6813-5p, hsa-miR-3117-5p, hsa-miR-6165, hsa-miR-4763-3p, hsa-miR-1827, hsa-miR-4492, hsa-miR-25-3p, hsa-miR-4649-5p, hsa-miR-508-5p, hsa-miR-125a-5p, hsa-miR-6510-5p, hsa-miR-454-3p, hsa-miR-6779-5p, hsa-miR-32-5p, hsa-let-7a-5p, hsa-miR-8485, hsa-miR-3917, hsa-miR-3922-5p, hsa-miR-92a-3p, hsa-miR-6808-5p, hsa-miR-4281, hsa-miR-762, hsa-miR-363-3p,
hsa-miR-4795-5p, hsa-miR-7113-3p, hsa-miR-31-5p, hsa-miR-6860, hsa-miR-4746-5p, hsa-miR-4505, hsa-miR-6893-5p, hsa-miR-193b-3p, hsa-miR-4696, hsa-miR-4497, hsa-miR-25-5p, hsa-miR-5001-5p, hsa-miR-4295, hsa-miR-766-3p, hsa-miR-5589-3p, hsa-miR-658, hsa-miR-1207-5p, hsa-miR-326, hsa-miR-6849-3p, hsa-miR-1471, hsa-miR-330-5p, hsa-miR-7150, hsa-miR-3148, hsa-miR-130b-3p, hsa-miR-4319,
hsa-miR-301a-3p, hsa-miR-4488, hsa-miR-4668-5p, hsa-miR-1228-5p, hsa-miR-5189-5p, hsa-miR-6729-5p, hsa-miR-378g, hsa-miR-3184-5p, hsa-miR-4516, hsa-miR-4793-3p, hsa-miR-7703, hsa-miR-423-5p, hsa-miR-4690-5p, hsa-miR-345-3p, hsa-miR-4736, hsa-miR-4498, hsa-miR-5703, hsa-miR-6770-5p, hsa-miR-1229-3p, hsa-miR-301b-3p, hsa-miR-670-5p, hsa-miR-939-3p, hsa-miR-3187-5p, hsa-miR-4732-3p
